Organism: Mus musculus
Source: miEAA, miRTarBase mature

microRNAs (1):
- mmu-miR-340-5p

microRNA set: Smoc1
